Organism: Homo sapiens
Source: Rat Genome Database disease ontology annotations
Evidence codes: IAGP association of genotype and phenotype

Genes annotated directly (2):
- PROKR2 (prokineticin receptor 2): IAGP from ClinVar PMID:11259612
- FGFR1 (fibroblast growth factor receptor 1): IAGP from ClinVar; IAGP from OMIM; IAGP from ClinVar PMID:10861678; 37 more

Disease: hypogonadotropic hypogonadism 2 with or without anosmia
A hypogonadotropic hypogonadism that has material basis in heterozygous mutation in the FGFR1 gene on chromosome 8p11, sometimes in association with mutation in other genes.
Identifier: DOID:0090083
Synonyms: HH2; KAL2; Kallmann syndrome 2
Parent terms: is a autosomal dominant disease; is a hypogonadotropic hypogonadism; is a Kallmann syndrome
